Organism: Sus scrofa
Source: Gene Ontology annotations
Aspect: biological process
Evidence codes: IEA electronic annotation

Genes annotated directly: involved in, IEA (4):
- CSGALNACT2 (chondroitin sulfate N-acetylgalactosaminyltransferase 2)
- DSE
- CHST12 (carbohydrate sulfotransferase 12)
- B3GALT6 (beta-1,3-galactosyltransferase 6)

GO term: dermatan sulfate proteoglycan biosynthetic process
The chemical reactions and pathways resulting in the formation of dermatan sulfate proteoglycans, which consist of a core protein linked to a dermatan sulfate glycosaminoglycan. The dermatan sulfate chain is composed of the repeating disaccharide unit beta-(1,4)-D-hexuronic acid-beta-(1,3)-N-acetyl-D-galactosamine. Tthe former can be a mixture of sulfated and nonsulfated D-glucuronic and L-iduronic acids, and the latter can be O-sulfated. Dermatan sulfate chains are covalently linked to serine/threonine residues (O-linked) of the core protein via a tetrasaccharide linker sequence (xylose-galactose-galactose-glucuronate).
Identifier: GO:0050651
Synonyms: chondroitin sulfate B proteoglycan biosynthesis; chondroitin sulfate B proteoglycan biosynthetic process; dermatan sulfate proteoglycan anabolism; dermatan sulfate proteoglycan biosynthesis; dermatan sulfate proteoglycan formation; dermatan sulfate proteoglycan synthesis
Parent terms: is a proteoglycan biosynthetic process; is a dermatan sulfate proteoglycan metabolic process; is a protein O-linked glycosylation via xylose
